Compound: PRIMAQUINE
Species: Homo sapiens
Database: DGIdb

Targets (11):
- CYB5R1 (cytochrome b5 reductase 1): PharmGKB
- CYB5R2 (cytochrome b5 reductase 2): PharmGKB
- CYB5R3 (cytochrome b5 reductase 3): PharmGKB
- CYB5R4 (cytochrome b5 reductase 4): PharmGKB
- CYP1A2 (cytochrome P450 family 1 subfamily A member 2): NCI, PharmGKB
- E2F1 (E2F transcription factor 1): NCI
- G6PD (glucose-6-phosphate dehydrogenase): FDA
- IKBKG (inhibitor of nuclear factor kappa B kinase regulatory subunit gamma): PharmGKB
- SLCO2B1 (solute carrier organic anion transporter family member 2B1): PharmGKB
- THRB (thyroid hormone receptor beta): DTC
- USP1 (ubiquitin specific peptidase 1): DTC
